# pre-eclampsia

Organism: Xenopus tropicalis
Source: Alliance of Genome Resources disease annotations
Evidence codes: IEA electronic annotation

A hypertension occurring during pregnancy characterized by large amounts of protein in the urine (proteinuria) and edema, usually by the last trimester of pregnancy.

Associated genes (169):
- LOC100491968 (complement C3): implicated via orthology, IEA based on C3 (Rno)
- mhc1-uba13.3 (major histocompatibility complex, class 1, UB alpha chain, subfamily 13, member 3): implicated via orthology, IEA based on HLA-A (Hsa)
- LOC100498399: implicated via orthology, IEA based on Comt (Mmu)
- cyp24a1 (cytochrome P450 family 24 subfamily A member 1): marker via orthology, IEA based on CYP24A1 (Hsa)
- itga4: marker via orthology, IEA based on Itga4 (Rno)
- mhc1-uba16: implicated via orthology, IEA based on HLA-A (Hsa)
- cubn: marker via orthology, IEA based on CUBN (Hsa)
- mhc1-uba7.3: implicated via orthology, IEA based on HLA-A (Hsa)
- mhc1-uba15: implicated via orthology, IEA based on HLA-A (Hsa)
- LOC100497914: implicated via orthology, IEA based on C3 (Rno)
- edn2: marker via orthology, IEA based on EDN2 (Hsa)
- tlr3: marker via orthology, IEA based on Tlr3 (Rno)
- LOC101733893: marker via orthology, IEA based on AKR1C3 (Hsa), Akr1c3 (Rno)
- mhc1-uba16.4: implicated via orthology, IEA based on HLA-A (Hsa)
- dab2ip: marker via orthology, IEA based on DAB2IP (Hsa)
- iscu: marker via orthology, IEA based on ISCU (Hsa)
- calb1 (calbindin 1): marker via orthology, IEA based on CALB1 (Hsa)
- comt (catechol-O-methyltransferase): implicated via orthology, IEA based on Comt (Mmu)
- itpr3: marker via orthology, IEA based on ITPR3 (Hsa)
- proc: implicated via orthology, IEA based on PROC (Hsa)
- XB5895996: marker via orthology, IEA based on AKR1C3 (Hsa), Akr1c3 (Rno)
- f3: marker via orthology, IEA based on F3 (Hsa)
- mhc1-uba7.5: implicated via orthology, IEA based on HLA-A (Hsa)
- akr1c3: marker via orthology, IEA based on AKR1C3 (Hsa), Akr1c3 (Rno)
- pde5a: implicated via orthology, IEA based on Pde5a (Rno)
- LOC101731406 (urokinase plasminogen activator surface receptor-like): marker via orthology, IEA based on PLAUR (Hsa)
- alb: marker via orthology, IEA based on ALB (Hsa)
- cat1: marker via orthology, IEA based on TRPV6 (Hsa)
- LOC100497762: implicated via orthology, IEA based on C3 (Rno)
- azgp1 (provisional): implicated via orthology, IEA based on HLA-A (Hsa)
- akr1c4: marker via orthology, IEA based on AKR1C3 (Hsa), Akr1c3 (Rno)
- crebbp: marker via orthology, IEA based on CREBBP (Hsa)
- ebag9: marker via orthology, IEA based on EBAG9 (Hsa)
- LOC100494522: marker via orthology, IEA based on AKR1C3 (Hsa)
- mhc1-uaa: implicated via orthology, IEA based on HLA-A (Hsa)
- ogg1: marker via orthology, IEA based on OGG1 (Hsa)
- LOC116412419: marker via orthology, IEA based on PLAUR (Hsa)
- lepr: marker via orthology, IEA based on Lepr (Rno)
- mhc1-uba1.2: implicated via orthology, IEA based on HLA-A (Hsa)
- nos3: marker via orthology, IEA based on Nos3 (Rno)
- acvr2b: marker via orthology, IEA based on ACVR2B (Hsa)
- cyp11b1: implicated via orthology, IEA based on CYP11B2 (Hsa)
- ptgds: marker via orthology, IEA based on LCN2 (Hsa)
- tnf: marker via orthology, IEA based on Tnf (Rno) | implicated via orthology, IEA based on TNF (Hsa)
- hnf1a: implicated via orthology, IEA based on HNF1A (Hsa)
- gpx3: marker via orthology, IEA based on GPX3 (Hsa)
- LOC116406435: marker via orthology, IEA based on AKR1C3 (Hsa), Akr1c3 (Rno)
- ptgs1: implicated via orthology, IEA based on Ptgs1 (Mmu)
- atp2b1: marker via orthology, IEA based on ATP2B1 (Hsa)
- apela: implicated via orthology, IEA based on Apela (Mmu)
- vegfa: implicated via orthology, IEA based on VEGFA (Hsa)
- cd40lg: marker via orthology, IEA based on CD40LG (Hsa) | implicated via orthology, IEA based on Cd40lg (Rno)
- hsd11b1: implicated via orthology, IEA based on HSD11B1 (Hsa)
- cd40: marker via orthology, IEA based on CD40 (Hsa)
- LOC101730710: implicated via orthology, IEA based on GSTP1 (Hsa)
- mhc1-uba16.3 (major histocompatibility complex, class 1, UB alpha chain, subfamily 16, member 3): implicated via orthology, IEA based on HLA-A (Hsa)
- LOC116409681 (aldo-keto reductase family 1 member C15-like): marker via orthology, IEA based on AKR1C3 (Hsa)
- mhc2-dab: implicated via orthology, IEA based on HLA-DQB1 (Hsa)
- LOC105945483: marker via orthology, IEA based on CYP2J2 (Hsa)
- c3: implicated via orthology, IEA based on C3 (Rno)
- pdcd1: marker via orthology, IEA based on PDCD1 (Hsa), Pdcd1 (Rno)
- mmp2: marker via orthology, IEA based on MMP2 (Hsa)
- mr1l: implicated via orthology, IEA based on HLA-A (Hsa)
- erbb2: marker via orthology, IEA based on ERBB2 (Hsa)
- LOC100498318: marker via orthology, IEA based on CST3 (Hsa)
- LOC101734099: implicated via orthology, IEA based on C3 (Rno)
- ccl5: marker via orthology, IEA based on Ccl5 (Rno)
- asb4: implicated via orthology, IEA based on Asb4 (Mmu)
- mhc1-uda: implicated via orthology, IEA based on HLA-A (Hsa)
- trpv5: marker via orthology, IEA based on TRPV6 (Hsa)
- itgad: marker via orthology, IEA based on ITGAM (Hsa)
- pecam1: implicated via orthology, IEA based on PECAM1 (Hsa)
- LOC100492966: implicated via orthology, IEA based on C3 (Rno)
- robo1: marker via orthology, IEA based on ROBO1 (Hsa)
- ebi3: marker via orthology, IEA based on Ebi3 (Rno)
- entpd1: marker via orthology, IEA based on ENTPD1 (Hsa)
- itpr2 (inositol 1,4,5-trisphosphate receptor, type 2): marker via orthology, IEA based on ITPR2 (Hsa)
- serpina1: marker via orthology, IEA based on SERPINA1 (Hsa)
- notch2: implicated via orthology, IEA based on Notch2 (Mmu)
- faslg: implicated via orthology, IEA based on FASLG (Hsa)
- pparg: implicated via orthology, IEA based on PPARG (Hsa)
- mhc1-uba5: implicated via orthology, IEA based on HLA-A (Hsa)
- ryr1 (ryanodine receptor 1 (skeletal)): marker via orthology, IEA based on RYR1 (Hsa)
- mhc1-uba16.2: implicated via orthology, IEA based on HLA-A (Hsa)
- f5: implicated via orthology, IEA based on F5 (Hsa)
- mhc1-uba6: implicated via orthology, IEA based on HLA-A (Hsa)
- clu: implicated via orthology, IEA based on CLU (Hsa)
- gamt: marker via orthology, IEA based on GAMT (Hsa)
- kcnn4: marker via orthology, IEA based on KCNN4 (Hsa)
- f2: implicated via orthology, IEA based on F2 (Hsa)
- gatm: marker via orthology, IEA based on GATM (Hsa)
- LOC100490385: implicated via orthology, IEA based on GSTP1 (Hsa)
- vegfb: implicated via orthology, IEA based on VEGFA (Hsa)
- hif1a: marker via orthology, IEA based on HIF1A (Hsa)
- akr1c2: marker via orthology, IEA based on AKR1C3 (Hsa), Akr1c3 (Rno)
- ptpn2: marker via orthology, IEA based on PTPN2 (Hsa)
- lep: marker via orthology, IEA based on Lep (Rno)
- fabp5: marker via orthology, IEA based on FABP4 (Hsa)
- mhc1-uba13.4: implicated via orthology, IEA based on HLA-A (Hsa)
- LOC101734387: implicated via orthology, IEA based on HLA-A (Hsa)
- serpinf2: marker via orthology, IEA based on SERPINF2 (Hsa)
- mhc1-uba7.6: implicated via orthology, IEA based on HLA-A (Hsa)
- epas1: marker via orthology, IEA based on EPAS1 (Hsa)
- esr2 (estrogen receptor 2): implicated via orthology, IEA based on ESR2 (Hsa)
- cst8: marker via orthology, IEA based on CST3 (Hsa)
- LOC100494743: implicated via orthology, IEA based on Icam1 (Rno)
- ryr3: marker via orthology, IEA based on RYR3 (Hsa)
- mhc1-uba2: implicated via orthology, IEA based on HLA-A (Hsa)
- XB990108 (cystatin-like): marker via orthology, IEA based on CST3 (Hsa)
- LOC101731336: marker via orthology, IEA based on PLAUR (Hsa)
- mhc1-uba4: implicated via orthology, IEA based on HLA-A (Hsa)
- ccn3: marker via orthology, IEA based on CCN3 (Hsa)
- mhc1-uca: implicated via orthology, IEA based on HLA-A (Hsa)
- LOC100492134: implicated via orthology, IEA based on C3 (Rno)
- rbp4: marker via orthology, IEA based on RBP4 (Hsa)
- LOC116412277: marker via orthology, IEA based on TRPV5 (Hsa), TRPV6 (Hsa)
- trpv6: marker via orthology, IEA based on TRPV6 (Hsa)
- LOC108646250: implicated via orthology, IEA based on C3 (Rno)
- cdknx: implicated via orthology, IEA based on Cdkn1c (Mmu)
- robo4: marker via orthology, IEA based on ROBO4 (Hsa)
- il6: marker via orthology, IEA based on Il6 (Rno)
- stox1: implicated via orthology, IEA based on STOX1 (Hsa)
- ace: implicated via orthology, IEA based on ACE (Hsa)
- fabp4: marker via orthology, IEA based on FABP4 (Hsa)
- gsn: marker via orthology, IEA based on GSN (Hsa)
- gpx4: marker via orthology, IEA based on GPX4 (Hsa)
- mhc1-uba13.2: implicated via orthology, IEA based on HLA-A (Hsa)
- ephx1 (epoxide hydrolase 1, microsomal (xenobiotic)): implicated via orthology, IEA based on EPHX1 (Hsa)
- mhc1-uba13.5: implicated via orthology, IEA based on HLA-A (Hsa)
- fas: implicated via orthology, IEA based on FAS (Hsa)
- gpx1: marker via orthology, IEA based on GPX1 (Hsa)
- uts2: marker via orthology, IEA based on UTS2 (Hsa)
- mhc1-uba12: implicated via orthology, IEA based on HLA-A (Hsa)
- f2r: marker via orthology, IEA based on F2R (Hsa)
- pmp2: marker via orthology, IEA based on FABP4 (Hsa)
- cyp2r1: marker via orthology, IEA based on CYP2R1 (Hsa)
- arid1a: marker via orthology, IEA based on ARID1A (Hsa)
- agt: implicated via orthology, IEA based on AGT (Hsa)
- timp1: marker via orthology, IEA based on TIMP1 (Hsa)
- cyp27b1: marker via orthology, IEA based on CYP27B1 (Hsa)
- slc2a1 (solute carrier family 2 (facilitated glucose transporter), member 1): marker via orthology, IEA based on SLC2A1 (Hsa)
- gc: marker via orthology, IEA based on GC (Hsa)
- eng (endoglin): marker via orthology, IEA based on ENG (Hsa) | implicated via orthology, IEA based on Eng (Rno)
- LOC100490728: implicated via orthology, IEA based on HLA-A (Hsa)
- mhc1-uba7.4: implicated via orthology, IEA based on HLA-A (Hsa)
- LOC100494903: implicated via orthology, IEA based on Icam1 (Rno)
- kiss1: marker via orthology, IEA based on KISS1 (Hsa)
- cd274: marker via orthology, IEA based on Cd274 (Rno)
- comt.2 (catechol-O-methyltransferase gene 2): implicated via orthology, IEA based on Comt (Mmu)
- LOC100135405: implicated via orthology, IEA based on Comt (Mmu)
- itpr1: marker via orthology, IEA based on ITPR1 (Hsa)
- atp2b3: marker via orthology, IEA based on ATP2B3 (Hsa)
- ren: marker via orthology, IEA based on REN (Hsa)
- mhc1-uba2.2: implicated via orthology, IEA based on HLA-A (Hsa)
- mhc1-uba13: implicated via orthology, IEA based on HLA-A (Hsa)
- LOC116407803: marker via orthology, IEA based on ITGAM (Hsa)
- LOC108644500: implicated via orthology, IEA based on Icam1 (Rno)
- mmp9.2: marker via orthology, IEA based on MMP9 (Hsa)
- mhc1-uba14: implicated via orthology, IEA based on HLA-A (Hsa)
- mhc1-uba7.2: implicated via orthology, IEA based on HLA-A (Hsa)
- serpine1: marker via orthology, IEA based on SERPINE1 (Hsa)
- vdr: marker via orthology, IEA based on VDR (Hsa)
- kdrl: implicated via orthology, IEA based on FLT1 (Hsa)
- corin: implicated via orthology, IEA based on CORIN (Hsa)
- LOC105946059: implicated via orthology, IEA based on EPHX1 (Hsa)
- LOC734139: marker via orthology, IEA based on AKR1C3 (Hsa), Akr1c3 (Rno)
- add1: marker via orthology, IEA based on ADD1 (Hsa)
- gata2: marker via orthology, IEA based on GATA2 (Hsa)
- LOC101735096: marker via orthology, IEA based on ITGAM (Hsa)

Further genes annotated to more specific terms (6):
apex1 adamts13 erap1 col4a2 lnpep acvr1

Identifier: DOID:10591
Synonyms: edema proteinuria hypertension gestosis; EPH complex; EPH Gestosis; gestational hypertension; hypertension induced by pregnancy; PEE
Parent terms: is a Pregnancy-Induced Hypertension
Child terms with annotated genes: mild pre-eclampsia (1); severe pre-eclampsia (12); eclampsia (1)
